Regulator (lncRNA or gene): LINC02273 (long independently transcribed non-coding RNA 2273)
Species: Homo sapiens
Database: LncTarD

Positively regulated targets (1):
- AGR2 (anterior gradient 2, protein disulphide isomerase family member): Breast cancer, histone modification;transcriptional regulation, cell metastasis(+); PMID 31856843
